Organism: Mus musculus
Source: MSigDB 2026.2.Mm, GO biological process

Members (18):
- Adck1 (aarF domain containing kinase 1)
- Bnip3 (BCL2/adenovirus E1B interacting protein 3)
- Dnm1l (dynamin 1-like)
- E130311K13Rik
- Huwe1 (HECT, UBA and WWE domain containing 1)
- Mfn1 (mitofusin 1)
- Mief1 (mitochondrial elongation factor 1)
- Msto1 (misato 1, mitochondrial distribution and morphology regulator)
- Mtch2 (mitochondrial carrier 2)
- Mtfp1 (mitochondrial fission process 1)
- Mul1 (mitochondrial ubiquitin ligase activator of NFKB 1)
- Oma1 (OMA1 zinc metallopeptidase)
- Opa1 (OPA1, mitochondrial dynamin like GTPase)
- Pld6 (phospholipase D family member 6)
- Prkn (parkin RBR E3 ubiquitin protein ligase)
- Tfrc (transferrin receptor)
- Vat1 (vesicle amine transport 1)
- Yme1l1 (YME1-like 1 (S. cerevisiae))

Set: GOBP_REGULATION_OF_MITOCHONDRIAL_FUSION
regulation of mitochondrial fusion
Exact source: GO:0010635
